Organism: Homo sapiens
Source: DSigDB
Evidence: ChEMBL activity

Targets (19):
- ALDH1A1 (aldehyde dehydrogenase 1 family member A1): Potency 19952.6 nM; Potency 15848.9 nM
- ALOX15B (arachidonate 15-lipoxygenase type B): Potency 12589.3 nM
- BAZ2B (bromodomain adjacent to zinc finger domain 2B): Potency 44668.4 nM
- CBX1 (chromobox 1): Potency 44668.4 nM
- CYP1A2 (cytochrome P450 family 1 subfamily A member 2): AC50 19952.6 nM
- CYP2C19 (cytochrome P450 family 2 subfamily C member 19): AC50 316.23 nM; Potency 5011.9 nM; Potency 316.2 nM
- CYP2C9 (cytochrome P450 family 2 subfamily C member 9): AC50 3981.07 nM; Potency 3981.1 nM; Potency 10000.0 nM
- CYP2D6 (cytochrome P450 family 2 subfamily D member 6 (gene/pseudogene)): AC50 12589.2 nM; Potency 12589.3 nM
- CYP3A4 (cytochrome P450 family 3 subfamily A member 4): AC50 3162.28 nM; Potency 3162.3 nM
- DRD1 (dopamine receptor D1): Potency 1995.3 nM
- EHMT2 (euchromatic histone lysine methyltransferase 2): Potency 3548.1 nM; Potency 4744.4 nM; Potency 1995.3 nM
- GMNN (geminin DNA replication inhibitor): Potency 3548.1 nM
- HPGD (15-hydroxyprostaglandin dehydrogenase): Potency 14125.4 nM
- HSD17B10 (hydroxysteroid 17-beta dehydrogenase 10): Potency 15848.9 nM; Potency 1584.9 nM; Potency 631.0 nM
- KDM4A (lysine demethylase 4A): Potency 44668.4 nM
- KDM4E (lysine demethylase 4E): Potency 28183.8 nM
- MAPT (microtubule associated protein tau): Potency 10000.0 nM
- MPHOSPH8 (M-phase phosphoprotein 8): Potency 39810.7 nM
- TRPV1 (transient receptor potential cation channel subfamily V member 1)

Compound: capsazepine
